muscle cell of ventral longitudinal muscle 3
Drosophila melanogaster, Alliance of Genome Resources curated wild-type expression

Any muscle cell (FBbt:00005074) that is part of some ventral longitudinal muscle 3 (FBbt:00059138).

Identifier: FBbt:00110246
Synonyms: VL3 muscle cell
Parent terms: is a ventral longitudinal muscle cell; part of ventral longitudinal muscle 3
Child terms with annotated genes: muscle cell of mesothoracic ventral longitudinal muscle 3 (1); muscle cell of metathoracic ventral longitudinal muscle 3 (1); muscle cell of A1-7 ventral longitudinal muscle 3 (12)

Genes expressed here (3):
- Poxm (Pox meso): (embryonic stage 16, in situ reporter) PMID:17942482
- sd (scalloped): (embryonic stage 14, immunohistochemistry) PMID:23389965; (embryonic stage 15, immunohistochemistry) PMID:23389965; 4 more
- vg (vestigial): (embryonic stage 16, immunohistochemistry) PMID:18987343; (embryonic stage 13, immunohistochemistry) PMID:18987343; 5 more

Further genes annotated to more specific terms (12):
- NT1 (Neurotrophin 1)
- Csp (Cysteine string protein)
- l(3)H94 (lethal (3) H94)
- NetB (Netrin-B)
- CaMKII (Calcium/calmodulin-dependent protein kinase II)
- spz5 (spatzle 5)
- Ip6k (Inositol hexakisphosphate kinase)
- shakB (shaking B)
- nSyb (neuronal Synaptobrevin)
- cact (cactus)
- dl (dorsal)
- Ptx1 (Ptx1)
